Organism: Caenorhabditis elegans
Source: WormBase anatomy annotations

Genes expressed here (36):
- arl-13 (ADP-ribosylation factor-like protein 13B): WBPaper00024444
- arl-6 (ADP-ribosylation factor-like protein 6): WBPaper00024444
- atp-2 (ATP synthase subunit beta, mitochondrial): WBPaper00024944
- bas-1 (Aromatic-L-amino-acid decarboxylase): uncertain, WBPaper00024422
- bbs-5 (BBSome complex member bbs-5): WBPaper00013451
- che-13 (Intraflagellar transport protein che-13): WBPaper00005786
- che-2 (WD_REPEATS_REGION domain-containing protein): WBPaper00003761
- chn-1 (E3 ubiquitin-protein ligase CHIP): uncertain, WBPaper00006537
- cwp-5 (Coexpressed With Polycystins): WBPaper00036024
- eat-20 (Abnormal pharyngeal pumping eat-20): WBPaper00003907
- eff-1 (Protein kinase domain-containing protein): uncertain, WBPaper00005122
- egl-2 (Potassium voltage-gated channel protein eag): uncertain, WBPaper00003771
- flp-11 (SPLDEEDFAPESPLQ-amide): uncertain, WBPaper00006506; WBPaper00024197
- flp-12 (FMRF-Like Peptide): uncertain, WBPaper00024197
- hsp-43 (SHSP domain-containing protein): uncertain, WBPaper00004387
- ida-1 (Receptor-type tyrosine-protein phosphatase-like ida-1): WBPaper00004433
- ins-2 (putative insulin-like peptide beta-type 2): WBPaper00004623
- klp-6 (Kinesin-like protein): WBPaper00025021
- ldb-1 (LIM domain-binding protein 1;LIM interaction domain-containing protein): WBPaper00004360
- lov-1 (Location of vulva defective 1): WBPaper00003680; WBPaper00024944
- mab-20 (Semaphorin-2A): WBPaper00003939
- mab-3 (Protein male abnormal 3): WBPaper00004324
- mec-6 (Mechanosensory abnormality protein 6): WBPaper00005591
- nhr-22 (Nuclear hormone receptor family member nhr-22): uncertain, WBPaper00006194
- nphp-1 (Nephrocystin-1-like protein): WBPaper00025076
- nphp-4 (uncharacterized protein): WBPaper00025076
- osm-5 (Intraflagellar transport protein 88 homolog): WBPaper00004603
- osm-9 (Ion transport domain-containing protein): WBPaper00031243
- pkd-2 (Polycystin-2): WBPaper00003680; WBPaper00004854; WBPaper00024944; 3 more
- rcan-1 (Calcipressin-like protein): uncertain, WBPaper00005829
- sop-3 (Mediator complex subunit 1;Mediator of RNA polymerase II transcription subunit 1.1): WBPaper00004616
- stam-1 (Signal transducing adapter molecule 1): WBPaper00030801
- sto-3 (Stomatin-3): WBPaper00056324
- unc-103 (Cyclic nucleotide-binding domain-containing protein;Potassium voltage-gated channel unc-103): uncertain, WBPaper00027020
- unc-130 (Forkhead box protein unc-130): WBPaper00004380
- unc-18 (Acetylcholine regulator unc-18): uncertain, WBPaper00028400

Genes expressed here: WBPaper00024175 (4):
- bbs-1 (BBSome complex member BBS1)
- bbs-2 (BBSome complex member bbs-2)
- bbs-8 (Tetratricopeptide repeat protein 8)
- osm-12 (BBSome complex member bbs-7)

Genes expressed here: uncertain, WBPaper00013489 (13):
AH6.3, aptf-4, ceh-48, ces-2, cwp-1, cwp-2, cwp-3, cwp-4, egl-46, hlh-10, srw-140, tbb-4, twk-9

Structure: R4BR
Post-embryonic cell of pedigree V6R.pppapapa, male sensory rays, neuron, darkly staining tip, open to outside.
Identifier: WBbt:0004027
Synonyms: V6R.pppapapa
Parent terms: is a post-embryonic cell; is a R4B; part of ray 4 right
